Organism: Homo sapiens
Source: Harmonizome dataset Pathway Commons Protein-Protein Interactions
Set type: interacting protein
Association: protein-protein associations from low-throughput or high-throughput protein-protein interaction data
Measurement: association by data aggregation

Genes (4):
UBE2D1, CD4, UBE2H, ULBP1

Gene set: MARCH4
membrane-associated ring finger (C3HC4) 4, E3 ubiquitin protein ligase. MARCH4 is a member of the MARCH family of membrane-bound E3 ubiquitin ligases (EC 6.3.2.19). MARCH enzymes add ubiquitin (see MIM 191339) to target lysines in substrate proteins, thereby signaling their vesicular transport between membrane compartments. MARCH4 reduces surface accumulation of several membrane glycoproteins by directing them to the endosomal compartment (Bartee et al., 2004 [PubMed 14722266]).[supplied by OMIM, Apr 2010] (NCBI Entrez Gene Database, 57574)
Link: http://www.ncbi.nlm.nih.gov/gene/57574
